Transcription factor: Clock (clock circadian regulator)
Species: Mus musculus
Database: TransmiR v3, literature

Activated microRNAs (1):
- mmu-mir-17: feedback loop; PMID 27440219

Regulated microRNAs, direction not stated (1):
- mmu-mir-142: PMID 22958478
